Aptenodytes forsteri: curated Gene Ontology annotations
Source: UniProt-GOA
Evidence codes: ISS sequence or structural similarity

DNA binding, bending (molecular function, GO:0008301)
- AS27_01402 (High mobility group protein B2): enables, ISS
- AS27_03119 (HMG box domain-containing protein): enables, ISS
- AS27_02146 (High mobility group protein B3): enables, ISS

DNA-binding transcription factor binding (molecular function, GO:0140297)
- AS27_03927 (c-SKI SMAD4-binding domain-containing protein): enables, ISS
- AS27_15566 (Eukaryotic translation initiation factor 4E): enables, ISS

G protein-coupled photoreceptor activity (molecular function, GO:0008020)
- AS27_02892 (G-protein coupled receptors family 1 profile domain-containing protein): enables, ISS

G protein-coupled receptor activity (molecular function, GO:0004930)
- AS27_03533 (G-protein coupled receptors family 1 profile domain-containing protein): enables, ISS

RNA polymerase II cis-regulatory region sequence-specific DNA binding (molecular function, GO:0000978)
- AS27_08686 (Nuclear respiratory factor 1 NLS/DNA-binding dimerisation domain-containing protein): enables, ISS

all-trans-retinyl-ester hydrolase, 11-cis retinol forming activity (molecular function, GO:0052885)
- AS27_08236 (Retinoid isomerohydrolase): enables, ISS

amyloid-beta binding (molecular function, GO:0001540)
- AS27_10776 (Transforming growth factor beta): enables, ISS

aralkylamine N-acetyltransferase activity (molecular function, GO:0004059)
- AS27_06397 (Serotonin N-acetyltransferase): enables, ISS (occurs in pineal body)

bubble DNA binding (molecular function, GO:0000405)
- AS27_03119: enables, ISS

calcium ion binding (molecular function, GO:0005509)
- AS27_11578 (Troponin C, slow skeletal and cardiac muscles): enables, ISS

carbon monoxide binding (molecular function, GO:0070025)
- AS27_07939 (Myoglobin): enables, ISS

cardiolipin binding (molecular function, GO:1901612)
- AS27_08236: enables, ISS

choline O-acetyltransferase activity (molecular function, GO:0004102)
- AS27_01527 (Choline O-acetyltransferase): enables, ISS

core promoter sequence-specific DNA binding (molecular function, GO:0001046)
- AS27_15901 (Aryl hydrocarbon receptor repressor): enables, ISS

enzyme binding (molecular function, GO:0019899)
- AS27_15566: enables, ISS

eukaryotic initiation factor 4G binding (molecular function, GO:0031370)
- AS27_15566: enables, ISS

four-way junction DNA binding (molecular function, GO:0000400)
- AS27_01402: enables, ISS
- AS27_03119: enables, ISS
- AS27_02146: enables, ISS

glycosaminoglycan binding (molecular function, GO:0005539)
- AS27_12748 (ZP domain-containing protein): enables, ISS

identical protein binding (molecular function, GO:0042802)
- AS27_04484 (Transforming growth factor beta-3 proprotein): enables, ISS

nitrite reductase activity (molecular function, GO:0098809)
- MB (Myoglobin): enables, ISS

nuclear estrogen receptor activity (molecular function, GO:0030284)
- AS27_14753 (Estrogen receptor): enables, ISS

nuclear receptor activity (molecular function, GO:0004879)
- AS27_03445 (Aryl hydrocarbon receptor): enables, ISS

oxygen binding (molecular function, GO:0019825)
- AS27_07939: enables, ISS

oxygen carrier activity (molecular function, GO:0005344)
- MB: enables, ISS

peptide hormone binding (molecular function, GO:0017046)
- AS27_03533: enables, ISS

peroxidase activity (molecular function, GO:0004601)
- MB: enables, ISS

phosphatidylcholine binding (molecular function, GO:0031210)
- AS27_08236: enables, ISS

phosphatidylinositol-4,5-bisphosphate phospholipase C activity (molecular function, GO:0004435)
- AS27_11322 (Phosphoinositide phospholipase C): enables, ISS

phosphatidylserine binding (molecular function, GO:0001786)
- AS27_08236: enables, ISS

protein domain specific binding (molecular function, GO:0019904)
- AS27_03927: enables, ISS

protein heterodimerization activity (molecular function, GO:0046982)
- AS27_15901: enables, ISS

protein homodimerization activity (molecular function, GO:0042803)
- AS27_08686: enables, ISS
- AS27_10776: enables, ISS
- AS27_03927: enables, ISS
- AS27_07346 (Rhodopsin): enables, ISS

receptor ligand activity (molecular function, GO:0048018)
- AS27_06509 (Somatotropin): enables, ISS

sequence-specific DNA binding (molecular function, GO:0043565)
- AS27_03927: enables, ISS

signaling receptor binding (molecular function, GO:0005102)
- AS27_10776: enables, ISS

supercoiled DNA binding (molecular function, GO:0097100)
- AS27_03119: enables, ISS

transforming growth factor beta binding (molecular function, GO:0050431)
- AS27_15411 (Serine/threonine-protein kinase receptor): enables, ISS
- AS27_04484: enables, ISS
- AS27_06592 (TGF-beta receptor type-1): enables, ISS
- AS27_12748: enables, ISS

transforming growth factor beta receptor activity, type I (molecular function, GO:0005025)
- AS27_06592: enables, ISS

transforming growth factor beta receptor activity, type III (molecular function, GO:0070123)
- AS27_12748: enables, ISS

transforming growth factor beta receptor binding (molecular function, GO:0005160)
- AS27_10776: enables, ISS

transmembrane signaling receptor activity (molecular function, GO:0004888)
- AS27_03533: enables, ISS

type I transforming growth factor beta receptor binding (molecular function, GO:0034713)
- AS27_15411: enables, ISS
- AS27_04484: enables, ISS

type II transforming growth factor beta receptor binding (molecular function, GO:0005114)
- AS27_10776: enables, ISS

type III transforming growth factor beta receptor binding (molecular function, GO:0034714)
- AS27_10776: enables, ISS
- AS27_04484: enables, ISS

tyrosine 3-monooxygenase activity (molecular function, GO:0004511)
- AS27_14457 (Tyrosine 3-monooxygenase): enables, ISS

voltage-gated monoatomic ion channel activity (molecular function, GO:0005244)
- AS27_03051 (Tyrosine-protein kinase receptor): enables, ISS

DNA geometric change (biological process, GO:0032392)
- AS27_01402: involved in, ISS
- AS27_03119: involved in, ISS
- AS27_02146: involved in, ISS

absorption of visible light (biological process, GO:0016038)
- AS27_02056 (Rhodopsin): involved in, ISS

activation of GTPase activity (biological process, GO:0090630)
- AS27_02468 (Syndecan): involved in, ISS

activin receptor signaling pathway (biological process, GO:0032924)
- AS27_06592: involved in, ISS

calcium-mediated signaling (biological process, GO:0019722)
- AS27_03533: involved in, ISS

cardiac epithelial to mesenchymal transition (biological process, GO:0060317)
- AS27_15411: involved in, ISS
- AS27_10776: involved in, ISS
- AS27_06592: involved in, ISS
- AS27_12748: involved in, ISS

cardiac muscle cell proliferation (biological process, GO:0060038)
- AS27_10776: involved in, ISS

cardioblast differentiation (biological process, GO:0010002)
- AS27_10776: involved in, ISS

cell activation (biological process, GO:0001775)
- AS27_15411: involved in, ISS

cell migration (biological process, GO:0016477)
- AS27_10776: involved in, ISS
- AS27_12748: involved in, ISS

cell morphogenesis (biological process, GO:0000902)
- AS27_10776: involved in, ISS

cell-cell junction organization (biological process, GO:0045216)
- AS27_10776: involved in, ISS
- AS27_04484: involved in, ISS

cellular response to light stimulus (biological process, GO:0071482)
- AS27_02892: involved in, ISS

collagen fibril organization (biological process, GO:0030199)
- AS27_10776: involved in, ISS

courtship behavior (biological process, GO:0007619)
- AS27_14457: involved in, ISS

defense response to Gram-negative bacterium (biological process, GO:0050829)
- AS27_01402: involved in, ISS

defense response to Gram-positive bacterium (biological process, GO:0050830)
- AS27_01402: involved in, ISS

detection of hypoxia (biological process, GO:0070483)
- AS27_04484: involved in, ISS

embryonic digestive tract development (biological process, GO:0048566)
- AS27_10776: involved in, ISS
- AS27_12748: involved in, ISS

embryonic organ development (biological process, GO:0048568)
- AS27_12748: involved in, ISS

endochondral bone morphogenesis (biological process, GO:0060350)
- AS27_04056 (Bone morphogenetic protein receptor type-2): involved in, ISS

endothelial cell activation (biological process, GO:0042118)
- AS27_06592: involved in, ISS
- AS27_12748: involved in, ISS

epithelial cell differentiation (biological process, GO:0030855)
- AS27_10776: acts upstream of, ISS

epithelial to mesenchymal transition (biological process, GO:0001837)
- AS27_10776: involved in, ISS
- AS27_12748: involved in, ISS

extrinsic apoptotic signaling pathway (biological process, GO:0097191)
- AS27_10776: involved in, ISS

eye development (biological process, GO:0001654)
- AS27_15411: involved in, ISS
- AS27_10776: involved in, ISS
- AS27_12748: involved in, ISS

face morphogenesis (biological process, GO:0060325)
- AS27_04484: involved in, ISS

glial cell migration (biological process, GO:0008347)
- AS27_10776: involved in, ISS

grooming behavior (biological process, GO:0007625)
- AS27_14457: involved in, ISS

heart development (biological process, GO:0007507)
- AS27_15411: involved in, ISS
- AS27_10776: involved in, ISS
- AS27_06592: involved in, ISS
- AS27_12748: involved in, ISS

heart morphogenesis (biological process, GO:0003007)
- AS27_10776: involved in, ISS
- AS27_12748: involved in, ISS

inflammatory response to antigenic stimulus (biological process, GO:0002437)
- AS27_01402: involved in, ISS

intracellular signal transduction (biological process, GO:0035556)
- AS27_06592: involved in, ISS

kidney development (biological process, GO:0001822)
- AS27_12748: involved in, ISS

light absorption (biological process, GO:0016037)
- AS27_02056: involved in, ISS
- AS27_07346: involved in, ISS

liver development (biological process, GO:0001889)
- AS27_12748: involved in, ISS

lung development (biological process, GO:0030324)
- AS27_15411: involved in, ISS
- AS27_12748: involved in, ISS

mRNA stabilization (biological process, GO:0048255)
- AS27_14756 (Glucagon / GIP / secretin / VIP family domain-containing protein): involved in, ISS

mesenchymal cell differentiation (biological process, GO:0048762)
- AS27_15411: involved in, ISS
- AS27_06592: involved in, ISS
- AS27_12748: involved in, ISS

mesenchyme migration (biological process, GO:0090131)
- AS27_02601 (Actin, aortic smooth muscle): involved in, ISS

muscle cell proliferation (biological process, GO:0033002)
- AS27_02180 (Growth/differentiation factor 8): involved in, ISS

negative regulation of DNA-templated transcription (biological process, GO:0045892)
- AS27_15901: involved in, ISS
- AS27_03927: involved in, ISS

negative regulation of apoptotic process (biological process, GO:0043066)
- AS27_06509: involved in, ISS

negative regulation of appetite (biological process, GO:0032099)
- AS27_06684 (Glucagon / GIP / secretin / VIP family domain-containing protein): involved in, ISS

negative regulation of cell growth (biological process, GO:0030308)
- AS27_10776: involved in, ISS

negative regulation of cell population proliferation (biological process, GO:0008285)
- AS27_10776: involved in, ISS
- AS27_04484: involved in, ISS

negative regulation of cell-cell adhesion (biological process, GO:0022408)
- AS27_12748: involved in, ISS

negative regulation of epithelial cell proliferation (biological process, GO:0050680)
- AS27_10776: involved in, ISS

negative regulation of gene expression (biological process, GO:0010629)
- AS27_15268 (Hepatocyte growth factor): involved in, ISS (occurs in skeletal muscle satellite cell); involved in, ISS
- AS27_06509: involved in, ISS

negative regulation of macrophage cytokine production (biological process, GO:0010936)
- AS27_10776: involved in, ISS
- AS27_04484: involved in, ISS

negative regulation of myoblast proliferation (biological process, GO:2000818)
- AS27_02180: involved in, ISS

negative regulation of satellite cell differentiation (biological process, GO:1902725)
- AS27_15268: involved in, ISS
- AS27_02180: involved in, ISS
- AS27_02468: involved in, ISS
- AS27_07689 (Glypican-1): involved in, ISS

negative regulation of skeletal muscle satellite cell proliferation (biological process, GO:1902723)
- AS27_02180: involved in, ISS
- AS27_02468: involved in, ISS
- AS27_07689: involved in, ISS

nervous system development (biological process, GO:0007399)
- AS27_12748: involved in, ISS

oviduct epithelium development (biological process, GO:0035846)
- AS27_06509: involved in, ISS

phototransduction, visible light (biological process, GO:0007603)
- AS27_02892: involved in, ISS

positive regulation of DNA-templated transcription (biological process, GO:0045893)
- AS27_03445: involved in, ISS
- AS27_04484: involved in, ISS
- AS27_06592: involved in, ISS

positive regulation of SMAD protein signal transduction (biological process, GO:0060391)
- AS27_10776: involved in, ISS

positive regulation of cardioblast differentiation (biological process, GO:0051891)
- AS27_10776: involved in, ISS

positive regulation of cartilage development (biological process, GO:0061036)
- AS27_04056: involved in, ISS

positive regulation of cell adhesion mediated by integrin (biological process, GO:0033630)
- AS27_10776: involved in, ISS

positive regulation of cell migration (biological process, GO:0030335)
- AS27_15411: involved in, ISS
- AS27_12748: involved in, ISS

positive regulation of cell population proliferation (biological process, GO:0008284)
- AS27_10776: involved in, ISS
- AS27_04484: involved in, ISS

positive regulation of collagen biosynthetic process (biological process, GO:0032967)
- AS27_04484: involved in, ISS

positive regulation of endothelial cell proliferation (biological process, GO:0001938)
- AS27_06592: involved in, ISS

positive regulation of epithelial cell migration (biological process, GO:0010634)
- AS27_10776: involved in, ISS

positive regulation of epithelial to mesenchymal transition (biological process, GO:0010718)
- AS27_15411: involved in, ISS
- AS27_10776: involved in, ISS
- AS27_04484: involved in, ISS

positive regulation of gene expression (biological process, GO:0010628)
- AS27_14753: involved in, ISS
- AS27_02601: involved in, ISS (has input UniProtKB:E1C3A6)
- AS27_15268: involved in, ISS (occurs in skeletal muscle satellite cell); involved in, ISS
- AS27_06592: involved in, ISS
- AS27_06509: involved in, ISS
- AS27_12748: involved in, ISS

positive regulation of heart contraction (biological process, GO:0045823)
- AS27_10776: involved in, ISS

positive regulation of integrin biosynthetic process (biological process, GO:0045726)
- AS27_10776: acts upstream of, ISS

positive regulation of neuron apoptotic process (biological process, GO:0043525)
- AS27_10776: involved in, ISS

positive regulation of phosphatidylinositol 3-kinase/protein kinase B signal transduction (biological process, GO:0051897)
- AS27_10776: involved in, ISS

positive regulation of protein localization to plasma membrane (biological process, GO:1903078)
- AS27_02468: involved in, ISS

positive regulation of protein phosphorylation (biological process, GO:0001934)
- AS27_15268: involved in, ISS (occurs in skeletal muscle satellite cell)

positive regulation of protein secretion (biological process, GO:0050714)
- AS27_10776: involved in, ISS

positive regulation of protein tyrosine kinase activity (biological process, GO:0061098)
- AS27_02468: involved in, ISS

positive regulation of skeletal muscle satellite cell differentiation (biological process, GO:1902726)
- AS27_07689: involved in, ISS

positive regulation of skeletal muscle satellite cell proliferation (biological process, GO:1902724)
- AS27_15268: involved in, ISS
- AS27_07689: involved in, ISS

positive regulation of stress-activated MAPK cascade (biological process, GO:0032874)
- AS27_10776: involved in, ISS

positive regulation of timing of catagen (biological process, GO:0051795)
- AS27_10776: involved in, ISS

prolactin secretion (biological process, GO:0070459)
- AS27_14756: involved in, ISS

protein homotrimerization (biological process, GO:0070207)
- AS27_07346: involved in, ISS

protein sumoylation (biological process, GO:0016925)
- AS27_04058 (Small ubiquitin-related modifier): involved in, ISS

proteoglycan biosynthetic process (biological process, GO:0030166)
- AS27_04056: involved in, ISS

regulation of cell population proliferation (biological process, GO:0042127)
- AS27_10776: involved in, ISS

regulation of dendrite extension (biological process, GO:1903859)
- AS27_03051: involved in, ISS

regulation of epithelial to mesenchymal transition (biological process, GO:0010717)
- AS27_06592: involved in, ISS

regulation of gene expression (biological process, GO:0010468)
- AS27_06592: involved in, ISS

regulation of protein localization to plasma membrane (biological process, GO:1903076)
- AS27_02468: involved in, ISS

regulation of transforming growth factor beta2 production (biological process, GO:0032909)
- AS27_10776: involved in, ISS

removal of superoxide radicals (biological process, GO:0019430)
- MB: involved in, ISS

response to antibiotic (biological process, GO:0046677)
- AS27_04619 (Histidine kinase/HSP90-like ATPase domain-containing protein): involved in, ISS

response to cold (biological process, GO:0009409)
- AS27_10978 (Heat shock 70 kDa protein): involved in, ISS
- AS27_04091 (60 kDa heat shock protein, mitochondrial): involved in, ISS
- AS27_04619: involved in, ISS

response to dexamethasone (biological process, GO:0071548)
- AS27_11499 (Solute carrier family 2, facilitated glucose transporter member 1): involved in, ISS (occurs in myoblast)

response to growth hormone (biological process, GO:0060416)
- AS27_01527: involved in, ISS (occurs in cholinergic neuron; occurs in spinal cord)
- AS27_14457: involved in, ISS (occurs in brain)

response to heat (biological process, GO:0009408)
- AS27_10978: involved in, ISS
- AS27_12115 (Glucocorticoid receptor): involved in, ISS
- AS27_04619: involved in, ISS

response to hypoxia (biological process, GO:0001666)
- AS27_04484: involved in, ISS

response to insulin (biological process, GO:0032868)
- AS27_11499: involved in, ISS (occurs in myoblast)

response to light stimulus (biological process, GO:0009416)
- AS27_09707 (Guanine nucleotide-binding protein G(T) subunit alpha-1): involved in, ISS (part of pinealocyte; part of pineal body)

response to lipopolysaccharide (biological process, GO:0032496)
- AS27_01402: involved in, ISS

response to progesterone (biological process, GO:0032570)
- AS27_10776: involved in, ISS
- AS27_04484: involved in, ISS

response to wounding (biological process, GO:0009611)
- AS27_10776: involved in, ISS

response to xenobiotic stimulus (biological process, GO:0009410)
- AS27_03445: involved in, ISS

salivary gland morphogenesis (biological process, GO:0007435)
- AS27_10776: involved in, ISS
- AS27_04484: involved in, ISS

signal transduction (biological process, GO:0007165)
- AS27_10776: involved in, ISS

signaling (biological process, GO:0023052)
- AS27_10776: involved in, ISS

skeletal muscle satellite cell migration (biological process, GO:1902766)
- AS27_01938 (Rho-related GTP-binding protein RhoC): involved in, ISS
- AS27_02468: involved in, ISS

social behavior (biological process, GO:0035176)
- AS27_14457: involved in, ISS

transforming growth factor beta receptor signaling pathway (biological process, GO:0007179)
- AS27_10776: involved in, ISS
- AS27_04484: involved in, ISS
- AS27_06592: involved in, ISS

vocalization behavior (biological process, GO:0071625)
- AS27_14457: involved in, ISS

wound healing, spreading of cells (biological process, GO:0044319)
- AS27_01938: involved in, ISS
- AS27_02468: involved in, ISS

apical part of cell (cellular component, GO:0045177)
- AS27_00726 (Orexin receptor type 2): located in, ISS (part of proventriculus; part of mesentery of jejunum; part of ileal epithelium; part of caecum epithelium; part of nerve fiber)

axon (cellular component, GO:0030424)
- AS27_14904 (Neuronal acetylcholine receptor subunit alpha-7): located in, ISS (part of midbrain; part of diencephalic nucleus; part of neuropil)
- AS27_02892: located in, ISS
- AS27_05670 (Neuronal acetylcholine receptor subunit alpha-7): located in, ISS (part of midbrain; part of diencephalic nucleus; part of neuropil)

cell body (cellular component, GO:0044297)
- AS27_02601: located in, ISS (part of mesenchymal stem cell)

cell leading edge (cellular component, GO:0031252)
- AS27_05399 (Cysteine and glycine-rich protein 1): located in, ISS

cytoplasm (cellular component, GO:0005737)
- AS27_07939: located in, ISS (part of pigmented layer of retina; part of outer plexiform layer of retina; part of retinal ganglion cell; part of camera-type eye photoreceptor cell)
- AS27_03445: located in, ISS
- AS27_07373 (Aquaporin-5): located in, ISS (part of crypt of Lieberkuhn of jejunum)
- AS27_02601: located in, ISS (part of mesenchymal stem cell)
- AS27_11113 (Eukaryotic translation initiation factor 2 subunit 1): located in, ISS
- AS27_14904: located in, ISS (part of midbrain; part of diencephalic nucleus; part of neuropil)
- AS27_15566: located in, ISS
- AS27_01402: located in, ISS
- AS27_12115: located in, ISS
- AS27_05399: located in, ISS
- AS27_14457: located in, ISS (part of adrenal medulla)
- AS27_05670: located in, ISS (part of midbrain; part of diencephalic nucleus; part of neuropil)
- AS27_04619: located in, ISS

cytoskeleton (cellular component, GO:0005856)
- AS27_12274 (Actin, cytoplasmic 1): located in, ISS

dendrite (cellular component, GO:0030425)
- AS27_14904: located in, ISS (part of midbrain; part of diencephalic nucleus; part of neuropil)
- AS27_05670: located in, ISS (part of midbrain; part of diencephalic nucleus; part of neuropil)

dense body (cellular component, GO:0097433)
- AS27_06710 (Desmin): located in, ISS
- AS27_12274: located in, ISS

extracellular matrix (cellular component, GO:0031012)
- AS27_10776: located in, ISS
- AS27_04484: located in, ISS

extracellular region (cellular component, GO:0005576)
- AS27_06469 (Prolactin): located in, ISS
- AS27_02180: located in, ISS
- AS27_10776: located in, ISS
- AS27_01402: located in, ISS
- AS27_06509: located in, ISS

filopodium (cellular component, GO:0030175)
- AS27_02601: located in, ISS (part of mesenchymal stem cell)

focal adhesion (cellular component, GO:0005925)
- AS27_12274: located in, ISS
- AS27_05399: located in, ISS

intermediate filament (cellular component, GO:0005882)
- AS27_06710: located in, ISS

lamellipodium (cellular component, GO:0030027)
- AS27_02601: located in, ISS (part of mesenchymal stem cell)

membrane (cellular component, GO:0016020)
- AS27_09707: located in, ISS (part of pinealocyte; part of pineal body)
- AS27_15411: located in, ISS
- AS27_06592: located in, ISS
- AS27_08236: located in, ISS
- AS27_12748: located in, ISS

nucleus (cellular component, GO:0005634)
- AS27_14753: located in, ISS (part of left ovary; part of germinal epithelium of ovary; part of primordial ovarian follicle; part of granulosa cell layer; part of right ovary)
- AS27_04691 (Prospero domain-containing protein): located in, ISS
- AS27_08686: located in, ISS
- AS27_03445: located in, ISS
- AS27_03927: located in, ISS
- AS27_01402: located in, ISS
- AS27_12115: located in, ISS
- AS27_04619: located in, ISS

perikaryon (cellular component, GO:0043204)
- AS27_14904: located in, ISS (part of midbrain; part of diencephalic nucleus; part of neuropil)
- AS27_02892: located in, ISS
- AS27_05670: located in, ISS (part of midbrain; part of diencephalic nucleus; part of neuropil)

perinuclear region of cytoplasm (cellular component, GO:0048471)
- AS27_15566: located in, ISS
- AS27_00726: located in, ISS (part of proventriculus; part of mesentery of jejunum; part of ileal epithelium; part of caecum epithelium; part of nerve fiber)

photoreceptor outer segment (cellular component, GO:0001750)
- AS27_07346: located in, ISS (part of retina)

plasma membrane (cellular component, GO:0005886)
- AS27_12274: located in, ISS
- AS27_03533: located in, ISS
- AS27_12748: located in, ISS

sarcoplasm (cellular component, GO:0016528)
- MB: located in, ISS

stress fiber (cellular component, GO:0001725)
- AS27_05399: located in, ISS

transcription regulator complex (cellular component, GO:0005667)
- AS27_15901: part of, ISS
- AS27_03927: part of, ISS
